Phenotype: Priapism
Species: Homo sapiens
Database: Human Phenotype Ontology gene annotations
Description: A painful and harmful medical condition in which the erect penis doesn't return to its flaccid state, despite the absence of both physical and psychological stimulation, within four hours.
Identifier: HP:0200023
Synonyms: hulseyism
Parent terms: is a Erectile dysfunction

Genes with this phenotype in their diseases (1):
- HBB (hemoglobin subunit beta): Sickle cell anemia (ORPHA:232, occasional); sickle cell disease (OMIM:603903)
